Organism: Homo sapiens
Source: Harmonizome dataset DISEASES Curated Gene-Disease Association Evidence Scores
Set type: disease
Association: gene-disease associations by integrating evidence from manual literature curation
Measurement: association by literature curation

Genes (15):
CCN6, HLA-A, HLA-B, HLA-DPB1, HLA-DQA1, HLA-DQB1, HLA-DRB1, IL2RA, MIF, PTPN22, SLC11A1, STAT4, TNF, TNFAIP3, TRAF1

Gene set: juvenile rheumatoid arthritis
A rheumatoid arthritis that involves an autoimmune disease onset in children under 16 which attacks the healthy cells and tissue of located_in joint. (Human Disease Ontology, DOID_676)
